# CAMSAP2

Organism: Homo sapiens
Source: miEAA, NPInter mature

microRNAs (15):
- hsa-miR-374b-3p
- hsa-miR-141-3p
- hsa-miR-26a-2-3p
- hsa-miR-374a-3p
- hsa-miR-5195-3p
- hsa-miR-145-3p
- hsa-miR-181c-3p
- hsa-miR-181b-5p
- hsa-miR-1297
- hsa-miR-181d-5p
- hsa-miR-200a-3p
- hsa-miR-26b-3p
- hsa-miR-4465
- hsa-miR-4262
- hsa-miR-181a-3p
